Organism: Homo sapiens
Source: Harmonizome dataset TISSUES Text-mining Tissue Protein Expression Evidence Scores
Set type: tissue
Association: protein-tissue associations from automated text-mining of biomedical literature
Measurement: association by text-mining

Genes (401):
ESR1, ERBB2, HRAS, BRCA1, TP53, PGR, CCND1, HNMT, AKT1, CDH1, CDKN1A, EGFR, DIRAS3, STXBP6, ERBB3, BRCA2, MROH8, MUC1, IGF1, IGFBP3, CYP1B1, IGF1R, BAX, AREG, PSMD7,
ESR2, SRARP, HSD17B1, CD24, CYP1A1, CDK2, SPDEF, PLAU, WWP1, RBP1, TGFB1, BAP1, MMP9, RRAS, YBX1, EPSTI1, SRSF11, ERBB4, EPHA2, PAK1, CEACAM1, RRAS2, CD44, PCNA, BARD1,
CBFA2T3, HSD17B2, MT1X, EFNA1, MAP2K3, RAC3, H2AX, RAC1, RASSF1, CHSY3, SMAD3, RAB31, PARD6G, MDM2, MT1E, STAT5A, OSGIN1, MMP2, RADIL, MTOR, SULT1E1, RB1, CDKN2A, GADD45A, PTGS2,
CDK4, SRC, HSD17B1P1, MTA1, TRAIP, SUPT4H1, CASP9, IQGAP1, CCNB1, S100A7, PIK3CA, PIP4K2B, FASN, CTSB, CDKL3, SNRPE, STARD8, DNAJC12, RBM38, ARFGAP2, MFGE8, EZH2, JUN, STAT3, USP19,
CTSS, TAF6, MAST2, MCM2, KSR2, E2F4, PCCA, CYP2F1, OBSCN, CST6, NUP133, FAIM2, CDK6, CHEK1, CASP3, MCF2L, ZHX2, CAPN9, HDAC9, TNFSF10, KRT72, PRLR, CSNK1A1, ELF3, AHR,
CDC42, INS, PIN1, WNT5A, GSTP1, MIR96, CYP4X1, PARP1, MCM5, HRNR, BCL2L1, FGFBP2, CCN6, PHB1, TFAP2A, S100P, WNK2, IGFBP5, MAPK9, EIF4EBP1, CHKA, HERC1, ELAVL1, XCL2, CYP4Z1,
CHST7, ARID3B, RPS6KA1, CTNND1, THOC1, LONP1, SMC4, FN1, EBNA1BP2, CYP4F3, FGFR4, AXL, MYBL1, RASSF6, ITIH5, SUPT5H, SKP2, BRMS1, CRABP2, CCND2, CTNNB1, CASP8, PTHLH, CHST5, BRMS1L,
CEBPD, ERLIN2, BCAS2, NME2, CCN5, BSG, DVL1, MAP3K3, BCL2, NCOR1, MRE11, ATF7, ATF2, FGF2, CSN2, GABPA, RNF123, CCNE1, SLC2A12, GRB2, FOSL1, CTSD, MAP1LC3A, NEK4, SSX2IP,
EIF3A, JUND, PLAG1, PGM5, CAMK1D, CDKN1B, PDHA2, AKR1C3, ZNF703, BCAR1, RARRES1, NKRF, AKR1C2, NME1-NME2, FOS, PDLIM2, MET, CYP2W1, HIC1, CXCL12, PAWR, TIMP1, TRERF1, MAP2K5, LCOR,
SLC25A5, RNF41, ID1, MMP12, HERC2, LRPAP1, NCOA4, CCND3, RBM5, GPAA1, SCO1, RAD51, CEP55, MUCL1, CENPA, TLK1, VDR, MAGED2, SERPINB1, POU6F2, KRT18, GSTA3, KRT14, GSTA4, PHLPP2,
GSTA2, ZNF350, KDM4B, FZR1, FAM131C, GSTA1, CYP2U1, ASCC3, RBBP8, S1PR3, SESN1, LALBA, EPCAM, ETV4, NOX4, ANXA5, COPS5, ATM, GRK3, PTER, MYBL2, PLP2, DLG5, DAPK2, YES1,
LGALS3, ASH2L, CSK, ENHO, KRT8, SNAI2, GABRE, MBTPS1, MTA3, ARHGEF25, GAS7, TIMP2, RARB, SAV1, BCL2L11, FABP7, SLCO4A1, AJUBA, DAB2, IDI1, HOXA1, MT1H, KLF8, KRT17, KRAS,
CHPT1, UBE2B, KIF20A, DUSP10, TNFRSF10D, GPER1, SNAI1, SRCIN1, TNFRSF10C, NMU, KRT19, CHST6, NQO2, CREBBP, DUSP6, H3-7, LIPI, H3-3B, H3-3A, APOBEC3B, RNF115, BAG4, PIGT, FABP3, PRKCE,
CYP2S1, INSR, DAP, PKN1, KLF5, PLG, PLK1, PGK2, ARHGAP5, GSTT2, NLK, HEXIM1, TEAD1, TERT, SPARCL1, RELB, HSD17B6, EPRS1, SLCO2B1, FGF3, GSTT2B, PACSIN1, IGF2R, CUL1, CDC25B,
BMP6, FAM3C, SEL1L, BCAR3, RELA, TRIM28, NISCH, FGF1, PSMD10, CREB1, NACA, BIRC5, MAGEE1, RAD17, KLB, MTA2, ORAI3, CRYZ, SNX9, SMAD4, SLC25A6, NRG3, KRT15, NOTCH1, FRK,
GRB14, NCOR2, ZEB1, NDRG1, SULT1A2, BCL2L2, SERPINE1, SAFB, NRAS, MNDA, UBE2A, VRK1, FGF7, AURKA, PRKN, MYC, ITGB4, PRL, CTHRC1, PPARG, DEAF1, PTPRF, MMP14, PTEN, CDC7,
UBE2I

Gene set: breast epithelial cell
